Organism: Homo sapiens
Source: Harmonizome dataset WikiPathways Pathways 2014
Set type: pathway

Genes (61):
CYP3A5 CYP2C19 CYP4F12 CYP2F1 CYP2A13 CYP2C9 CYP4B1 CYP4F22 CYP4F2 CYP8B1 CYP2J2 CYP4V2 CYP17A1 CYB5A CYP2U1 CYP11B2 CYP26C1 CYP51A1 CYB5R2 CYP1A2 CYP4A22 CYB5R3 CYP2C8 CYP11B1 CYP7A1
CYP26A1 CYB5R4 CYP20A1 CYP39A1 CYP2R1 CYP2E1 CYP3A7 CYP27A1 CYP4X1 CYP27B1 POR CYP7B1 CYP2D6 CYP26B1 CYP3A7-CYP3A51P CYP2C18 CYP11A1 CYP4A11 CYP2W1 CYB5R1 CYP2B6 CYP21A2 CYP24A1 CYP46A1 CYB5B
CYP27C1 CYP4F3 CYP3A4 CYP4F11 CYP2S1 CYP3A43 CYP1B1 CYP19A1 CYP4Z1 CYP2A7 CYP1A1

Gene list: Oxidation by Cytochrome P450(Homo sapiens)
Link: http://www.wikipathways.org/instance/WP43_r84102
